# DIXDC1

Organism: Homo sapiens
Source: miEAA, NPInter precursor

microRNAs (2):
- hsa-mir-122
- hsa-mir-6838
